Hemosiderosis
Homo sapiens, Enrichr library Rare Diseases GeneRIF Gene Lists

Set type: genes associated with a disease
Resource: https://www.ncbi.nlm.nih.gov/gene/about-generif

Genes (16):
- APP (amyloid beta precursor protein)
- BCS1L (BCS1 ubiquinol-cytochrome c reductase complex chaperone)
- BRAF (B-Raf proto-oncogene, serine/threonine kinase)
- HAMP (hepcidin antimicrobial peptide)
- HFE (homeostatic iron regulator)
- HLA-A (major histocompatibility complex, class I, A)
- HLA-B (major histocompatibility complex, class I, B)
- HMOX1 (heme oxygenase 1)
- OGA (O-GlcNAcase)
- PANK2 (pantothenate kinase 2)
- SLC11A2 (solute carrier family 11 member 2)
- SLC40A1 (solute carrier family 40 member 1)
- TF (transferrin)
- TGFBR3 (transforming growth factor beta receptor 3)
- TPO (thyroid peroxidase)
- TTR (transthyretin)
